Organism: Homo sapiens
Source: Human Protein Atlas

Genes (223):
ALCAM, ANXA1, B2M, BPI, BPIFA1, BPIFB1, BPIFC, CAMP, CASP4, CD14, CD1E, CD5L, CD6, CD74, CD8A, CD8B, CFB, CFD, CFH, CFP, CHIA, CHID1, CNPY3, DEFA5, DEFA6,
ENDOD1, ERAP1, ERAP2, FCN1, FCN2, FCN3, FGL1, GBP1, GZMM, HLA-C, HLA-E, HLA-G, HMGB1, HTN3, IFI30, IFI35, IGHA1, IGHA2, IGHD1-1, IGHE, IGHG1, IGHG2, IGHG4, IGHJ1, IGHM,
IGHV1-18, IGHV1-2, IGHV1-24, IGHV1-3, IGHV1-45, IGHV1-46, IGHV1-58, IGHV1-69, IGHV1-69-2, IGHV1-69D, IGHV2-26, IGHV2-5, IGHV2-70, IGHV2-70D, IGHV3-11, IGHV3-13, IGHV3-15, IGHV3-16, IGHV3-20, IGHV3-21, IGHV3-23, IGHV3-30, IGHV3-33, IGHV3-35, IGHV3-38,
IGHV3-43, IGHV3-48, IGHV3-49, IGHV3-53, IGHV3-64, IGHV3-64D, IGHV3-66, IGHV3-7, IGHV3-72, IGHV3-73, IGHV3-74, IGHV4-28, IGHV4-30-2, IGHV4-34, IGHV4-39, IGHV4-4, IGHV4-59, IGHV4-61, IGHV5-10-1, IGHV5-51, IGHV6-1, IGHV7-4-1, IGHV7-81, IGKJ1, IGKV1-12,
IGKV1-16, IGKV1-17, IGKV1-27, IGKV1-33, IGKV1-37, IGKV1-39, IGKV1-5, IGKV1-6, IGKV1-8, IGKV1-9, IGKV1D-12, IGKV1D-13, IGKV1D-16, IGKV1D-17, IGKV1D-33, IGKV1D-37, IGKV1D-39, IGKV1D-42, IGKV1D-43, IGKV1D-8, IGKV2-24, IGKV2-28, IGKV2-30, IGKV2-40, IGKV2D-24,
IGKV2D-26, IGKV2D-28, IGKV2D-29, IGKV2D-30, IGKV2D-40, IGKV3-11, IGKV3-15, IGKV3-20, IGKV3-7, IGKV3D-11, IGKV3D-15, IGKV3D-20, IGKV3D-7, IGKV4-1, IGKV5-2, IGKV6-21, IGKV6D-21, IGKV6D-41, IGLC2, IGLC3, IGLJ1, IGLV1-36, IGLV1-40, IGLV1-44, IGLV1-47,
IGLV1-50, IGLV1-51, IGLV10-54, IGLV11-55, IGLV2-11, IGLV2-14, IGLV2-18, IGLV2-23, IGLV2-33, IGLV2-8, IGLV3-1, IGLV3-10, IGLV3-12, IGLV3-16, IGLV3-19, IGLV3-21, IGLV3-22, IGLV3-25, IGLV3-27, IGLV3-32, IGLV3-9, IGLV4-3, IGLV4-60, IGLV4-69, IGLV5-37,
IGLV5-45, IGLV5-48, IGLV5-52, IGLV6-57, IGLV7-43, IGLV7-46, IGLV8-61, IGLV9-49, IL4I1, ISG15, LAG3, LGALS3, LGALS9, LOC102723407, LY86, LY9, LY96, MASP1, MMP3, MPEG1, MR1, NMB, NMI, OAS1, PDIA3,
PGLYRP1, PGLYRP2, PGLYRP3, PGLYRP4, PIBF1, PLA2G2F, PRG2, RAET1E, RAET1G, RNASET2, S100A12, S100A8, S100A9, SFTPD, SIGLEC10, SLPI, SMPDL3B, SPON2, STMP1, TREML4, ULBP2, ULBP3, UMOD

Gene class: Immunity
